congenital disorder of deglycosylation 2
Homo sapiens, Alliance of Genome Resources disease annotations

A carbohydrate metabolic disorder characterized by variable associated features such as dysmorphic facies, impaired intellectual development, and brain anomalies, including polymicrogyria, interhemispheric cysts, hypothalamic hamartoma, callosal anomalies, and hypoplasia of brainstem and cerebellar vermis that has material basis in homozygous or compound heterozygous mutation in the MAN2C1 gene on chromosome 15q24.

Identifier: DOID:0060990
Synonyms: CDDG2; MAN2C1-RELATED DISORDER
Parent terms: is a autosomal recessive disease; is a congenital disorder of deglycosylation; is a intellectual disability; is a Facies; is a brain disease
Evidence codes: IAGP association of genotype and phenotype

Associated genes (1):
- MAN2C1 (mannosidase alpha class 2C member 1): implicated, IAGP
